# Hinfp

Organism: Mus musculus
Source: miEAA, miRTarBase mature

microRNAs (3):
- mmu-miR-532-5p
- mmu-miR-1199-5p
- mmu-miR-5113
